# acylglycerol O-acyltransferase activity

Organism: Rattus norvegicus
Source: Gene Ontology annotations
Aspect: molecular function
Evidence codes: IEA electronic annotation; ISO sequence orthology; ISS sequence or structural similarity

Catalysis of the transfer of an acyl group to an oxygen atom on the acylglycerol molecule.

Genes annotated directly (3):
- Pla2g15 (phospholipase A2, group XV): enables, ISS; IEA; ISO
- Pnpla2 (patatin like domain 2, triacylglycerol lipase): enables, ISO
- Pnpla4 (patatin like domain 4, phospholipase and triacylglycerol lipase): enables, ISO

Further genes annotated to more specific terms (21):
Mogat3, Dgat2, Lclat1, Lpcat1, Mogat1, Mogat2, Tmem68, Gpat3, Mboat2, Abhd5, Pnpla3, Agpat2, Agpat5, Dgat1, Lpgat1, Gpat2, Lpcat2, Agpat3, Dgat2l6, Agpat1, Agpat4

Identifier: GO:0016411
Parent terms: is a acyltransferase activity, transferring groups other than amino-acyl groups
Child terms with annotated genes: 1-acylglycerol-3-phosphate O-acyltransferase activity (13); 2-acylglycerol O-acyltransferase activity (7); diacylglycerol O-acyltransferase activity (7); mono-olein transacylation activity (3); diolein transacylation activity (3)
